Organism: Schizosaccharomyces pombe
Source: PomBase single-locus phenotype annotations

Genes whose perturbation gives this phenotype (1):
- met26 (homocysteine methyltransferase Met26): met26delta (deletion, cell growth assay) PMID:16436428

Phenotype: growth auxotrophic for methionine and purine
Auxotrophy in which a cell is unable to synthesize methionine or purines, and therefore requires methionine and at least one purine in the medium for vegetative cell growth.
Identifier: FYPO:0003456
Synonyms: growth auxotrophic for methionine and purine during vegetative growth; methionine and purine auxotrophy
Parent terms: is a growth auxotrophic for methionine
